Organism: Mus musculus
Source: miEAA, miRBase Seed family mature

microRNAs (2):
mmu-miR-6999-5p mmu-miR-7054-5p

microRNA set: AGGAAGG
